Organism: Drosophila melanogaster
Source: Gene Ontology annotations
Aspect: biological process
Evidence codes: IBA biological aspect of ancestor

Genes annotated directly (1):
- Egfr (Epidermal growth factor receptor): involved in, IBA

GO term: positive regulation of epithelial cell proliferation
Any process that activates or increases the rate or extent of epithelial cell proliferation.
Identifier: GO:0050679
Synonyms: up regulation of epithelial cell proliferation; up-regulation of epithelial cell proliferation; upregulation of epithelial cell proliferation
Parent terms: is a positive regulation of cell population proliferation; is a regulation of epithelial cell proliferation
Regulates: positively regulates epithelial cell proliferation
